Organism: Mus musculus
Source: DoRothEA, low-confidence levels D and E
Confidence scale: A (highest, curated) to E (lowest, predicted from motifs or co-expression)

Confidence E, positive mode of regulation (611):
2310061I04Rik, 2610028H24Rik, 9430015G10Rik, A130010J15Rik, Abca7, Abcc3, Abhd11, Abhd15, Acsf2, Adat3, Adck5, Adgrg5, Afmid, AI661453, Akr1a1, Aldh16a1, Aldh3a1, Als2cl, Amdhd2, Amn, Ankmy1, Ankrd13d, Ano9, Antxr2, Ap1b1,
Ap1g2, Ap1m2, Apoc2, Aqp3, Arf5, Arhgap27, Arhgap4, Arhgap45, Arhgef16, Arhgef5, Arid3b, Armh1, Arrdc1, Ascc2, Ascl2, Atg16l2, Atp13a4, Atp2a3, Atp5if1, Baiap2l2, Barx2, Bax, Bbln, Bcl11b, Bicdl1,
Bicdl2, Bik, Blnk, Bpnt2, Brat1, Bri3bp, Camsap3, Capg, Capn1, Card14, Carmil2, Carmil3, Casp2, Cblc, Cbx4, Cc2d1a, Ccdc120, Ccdc125, Ccdc137, Ccdc138, Ccdc24, Ccdc88b, Ccdc88c, Ccnf, Cd37,
Cdc42bpg, Cdca4, Cdca8, Cds1, Cdt1, Celsr1, Cfap119, Chtf18, Ciao3, Ckmt1, Clba1, Cldn4, Cldn9, Clic3, Clic4, Clmb, Cln3, Cnfn, Cnksr1, Coasy, Col17a1, Comtd1, Coq4, Coro2a, Cptp,
Cracr2b, Csk, Ctnna1, Ctsd, Cxxc1, Cyb561, Cyb561a3, Cyb561d2, Cyba, Cyp2j13, Cyp2j9, Cyp2s1, Cyp2w1, Cysrt1, Daglb, Dalrd3, Dcaf15, Dcst1, Ddr1, Ddx41, Def6, Degs2, Dennd1c, Dennd2d, Dennd6b,
Dgcr6, Dgkq, Dhrs1, Dlk2, Dnajc4, Dock11, Dolpp1, Dqx1, Dsg3, Dtx2, Dtymk, Dus2, Efhd2, Efna3, Efna4, Efnb1, Elmo3, Eme2, Eml2, Epha1, Epha10, Ephb3, Ephx3, Epn1, Epn3,
Eps8l1, Eps8l2, Erbb2, Ermp1, Espn, Esrp2, Etv2, Evpl, Eya2, Ezh2, F12, Fa2h, Faah, Fam110a, Fam78a, Fam98c, Fancg, Fbxl6, Fbxl8, Fbxo46, Fbxw9, Fcho1, Fcsk, Fermt2, Fgd3,
Fgfr4, Fhdc1, Fndc10, Foxj1, Foxm1, Frat2, Fxyd3, Fzr1, Gaa, Gale, Gemin7, Gga1, Ggt6, Gipc1, Gmds, Gmip, Gpsm3, Gramd1c, Grb7, Grhl2, Grid2ip, Grk2, Grn, Grtp1, Gss,
Gstk1, Gtpbp3, Gusb, Hdac10, Hddc3, Hdhd3, Hes2, Hip1r, Hmga1, Hmga1b, Hook2, Hsbp1l1, Hsd11b2, Hsd17b8, Igsf9, Ikbke, Il11ra1, Il11ra2, Il17re, Il18, Il2rg, Il6st, Ildr1, Inava, Inka1,
Ip6k2, Iqank1, Iqgap2, Irf5, Irf6, Irx5, Itga1, Itgb1, Jup, Kcnn4, Kdf1, Kdm2b, Kif22, Kifc2, Klc3, Kremen2, Krt19, Krtcap3, Lamc1, Lamtor4, Large2, Lbhd1, Ldlrap1, Lig1, Limk1,
Limk2, Llgl2, Lmntd2, Lmtk3, Lonrf3, Lpar2, Lpar5, Lpp, Lrrc45, Lrrc56, Lsr, Lypd6b, Lypla2, Macc1, Magix, Map3k9, Map4k1, Mapk13, Mark2, Marveld2, Mast3, Matk, Mbd3, Mboat7, Mcm7,
Mcrip2, Mei1, Men1, Mfsd12, Mgat4b, Mgme1, Mgst2, Mink1, Misp3, Mkrn2os, Mlf1, Mreg, Mroh1, Mroh6, Msrb3, Mst1r, Mtg1, Mtrf1, Mvk, Mybl2, Mycl, Myh14, Nagpa, Naprt, Nat14,
Nbeal2, Ncln, Nectin4, Neil1, Nek8, Nelfa, Ngef, Nherf1, Nhsl3, Nipsnap1, Nkpd1, Nmu, Noxa1, Npas1, Nr2f6, Nr6a1, Ntn5, Nuak2, Nudt14, Nudt16l1, Nudt22, Nup210, Oas1a, Oas1b, Oas1c,
Oas1d, Oas1e, Oas1f, Oas1g, Oas1h, Ogfod2, Orai1, Orc6, Osbpl3, Osbpl7, Otub1, Ovol1, Ovol2, Oxsm, P2rx4, P4htm, Pabpc1l, Pafah1b3, Pak4, Panx2, Parva, Pask, Pbx4, Pcnx3, Pcp2,
Pfkfb4, Pfkl, Pgap2, Pgap3, Pgls, Phkg2, Pitx1, Pkp3, Plac8, Plch2, Pld2, Plekha7, Plekhg5, Plekhg6, Plekhj1, Plekhn1, Plk1, Pllp, Plod2, Plpp2, Plxnb2, Pnkd, Podnl1, Podxl2, Pold1,
Ppfia3, Ppfibp2, Ppil2, Ppp1ca, Ppp1r13l, Ppp1r16a, Ppp1r37, Pram1, Prdx5, Prkcd, Prkcz, Prom2, Prr15l, Prr7, Prss22, Prss27, Prxl2b, Psd4, Ptcd1, Ptk2b, Ptk6, Ptpn18, Ptpn6, Ptrhd1, Pusl1,
Pwwp2b, Pycard, Pym1, Rab11fip4, Rab25, Rab26, Rab27b, Rabep2, Rabggta, Rac3, Rad9a, Raly, Rapgefl1, Rarg, Rasal3, Rassf5, Rassf7, Rbbp8nl, Rcc2, Rce1, Recql4, Recql5, Reep4, Reep6, Repin1,
Rfx1, Rgs14, Rhbdf2, Rhbdl1, Rhbdl2, Rhov, Rhpn1, Rin1, Rinl, Ripk3, Rita1, Rnaset2a, Rnaset2b, Rnf166, Rnf223, Rnf43, Rnf44, Rnpep, Rogdi, Rpia, Rps6ka1, Rtkn, Rtn4r, S100a14, S100a16,
S1pr5, Sack1f, Sack1h, Samd10, Samd12, Samd5, Sapcd2, Sars2, Scamp4, Scnn1a, Sco2, Scrib, Sdc1, Sema4d, Septin1, Serinc2, Sf3b4, Sfi1, Sfxn5, Sgsm3, Sh2d4a, Sh3bp1, Sh3rf2, Sh3yl1, Sigirr,
Sipa1l3, Sirt6, Sirt7, Slc12a8, Slc12a9, Slc16a13, Slc25a10, Slc26a6, Slc33a2, Slc37a2, Slc39a4, Slc4a11, Slc52a2, Slc66a1, Slc67a1, Slc75a1, Smagp, Smpd2, Smpd3, Snai3, Snorc, Sord, Sowahd, Sox15, Spib,
Spint1, Spint2, Spire2, Sprn, Ssh3, St14, St6galnac2, Stap2, Stard10, Ston1, Ston2, Stxbp2, Sugp1, Swsap1, Syk, Syt8, Sytl1, Tacc3, Tarbp2, Tbc1d10b, Tbc1d10c, Tbc1d2, Tbc1d22a, Tbcc, Tbx6,
Tcf3, Tecr, Tedc1, Tepsin, Tesmin, Tet3, Tex264, Tgfa, Tgm1, Them6, Timcc, Timm13, Tjp3, Tkfc, Tlcd1, Tln1, Tmc4, Tmc6, Tmc8, Tmed3, Tmem102, Tmem134, Tmem175, Tmem184a, Tmem238,
Tmem45b, Tmem79, Tmprss13, Tnfrsf14, Tnfrsf25, Tnk1, Tnk2, Tonsl, Tor2a, Tprn, Trabd, Tradd, Traf4, Trappc6a, Trim11, Trmt2b, Trp53i13, Trpv4, Tsc22d4, Tsen54, Tspo, Tstd1, Ttc21a, Ttc22, Ttll12,
Tyk2, Tysnd1, Uba2, Ulk3, Unc119, Unc5cl, Unc93b1, Usp43, Vamp8, Vav3, Vill, Vps9d1, Wdr24, Wdr54, Wfikkn1, Wnt10a, Wnt4, Wnt7b, Wwtr1, Xylt2, Ydjc, Yipf2, Zbtb7b, Zc3h12d, Zdhhc12,
Zfp185, Zfp385a, Zfp408, Zfp574, Zfp628, Zfp688, Zfpm1, Zfy1, Zfy2, Zmynd19, Znhit2

Transcription factor: Zfp296 (zinc finger protein 296)
